# regulatory ncRNA-mediated gene silencing

Organism: Candida dubliniensis CD36
Source: Gene Ontology annotations
Aspect: biological process
Evidence codes: IEA electronic annotation

A process in which an regulatory non-coding RNA molecule reduces expression of target genes. This can occur pre-transcriptionally by assembly of heterochromatin and prevention of transcription or co- or post-transcriptionally by targeting RNAs for degradation or by interfering with splicing or translation. This process starts once the inhibitory RNA molecule has been transcribed, and includes processing of the RNA such as cleavage, modifications, transport from the nucleus to the cytoplasm, loading onto the RISC complex, and the effect on transcription or translation.

Genes annotated directly (1):
- CD36_34660 (uncharacterized protein): acts upstream of or within, IEA

Further genes annotated to more specific terms (5):
CD36_01460, HSP90, YDJ1, POL2, CD36_05420

Identifier: GO:0031047
Synonyms: RNA-dependent gene silencing
Parent terms: is a negative regulation of gene expression
Child terms with annotated genes: regulatory ncRNA-mediated heterochromatin formation (5)
